Set: PMC5364060-NIHMS808256-supplement-supp table1.xlsx-ST1b-G2M Pathways Up - Genes-TGF Beta Signaling
Species: Homo sapiens
Database: Enrichr library Rummagene signatures
Study: PMC5364060
Set type: gene sets mined from supplementary tables of open-access papers
Resource: https://rummagene.com/

Labelled up (24):
- BMPR1A (bone morphogenetic protein receptor type 1A)
- BMPR2 (bone morphogenetic protein receptor type 2)
- CDH1 (cadherin 1)
- ENG (endoglin)
- HDAC1 (histone deacetylase 1)
- HIPK2 (homeodomain interacting protein kinase 2)
- ID2 (inhibitor of DNA binding 2)
- ID3 (inhibitor of DNA binding 3)
- IFNGR2 (interferon gamma receptor 2)
- KLF10 (KLF transcription factor 10)
- NCOR2 (nuclear receptor corepressor 2)
- PPM1A (protein phosphatase, Mg2+/Mn2+ dependent 1A)
- PPP1CA (protein phosphatase 1 catalytic subunit alpha)
- RHOA (ras homolog family member A)
- SERPINE1 (serpin family E member 1)
- SLC20A1 (solute carrier family 20 member 1)
- SMAD1 (SMAD family member 1)
- SMURF2 (SMAD specific E3 ubiquitin protein ligase 2)
- TGFB1 (transforming growth factor beta 1)
- THBS1 (thrombospondin 1)
- TJP1 (tight junction protein 1)
- TRIM33 (tripartite motif containing 33)
- UBE2D3 (ubiquitin conjugating enzyme E2 D3)
- WWTR1 (WW domain containing transcription regulator 1)
